Organism: Homo sapiens
Source: miEAA, NPInter mature

microRNAs (43):
hsa-miR-106a-3p, hsa-miR-106b-3p, hsa-miR-136-3p, hsa-miR-140-3p, hsa-miR-188-3p, hsa-miR-18a-3p, hsa-miR-204-3p, hsa-miR-20b-3p, hsa-miR-211-3p, hsa-miR-27b-3p, hsa-miR-300, hsa-miR-302a-3p, hsa-miR-302b-3p, hsa-miR-302d-3p, hsa-miR-302e, hsa-miR-3129-5p, hsa-miR-326, hsa-miR-330-3p, hsa-miR-369-3p, hsa-miR-372-3p, hsa-miR-373-3p, hsa-miR-374c-5p, hsa-miR-381-3p, hsa-miR-4458, hsa-miR-4500,
hsa-miR-4735-5p, hsa-miR-490-3p, hsa-miR-519d-3p, hsa-miR-520a-5p, hsa-miR-520b-3p, hsa-miR-520c-3p, hsa-miR-520d-5p, hsa-miR-520e-3p, hsa-miR-520f-3p, hsa-miR-526b-3p, hsa-miR-532-3p, hsa-miR-655-3p, hsa-miR-665, hsa-miR-6866-3p, hsa-miR-758-3p, hsa-miR-892c-3p, hsa-miR-9-5p, hsa-miR-93-3p

microRNA set: P2RX4
